NCIH2087
Homo sapiens, Harmonizome dataset DepMap CRISPR Gene Dependency

Lung Adenocarcinoma cell line (Cancer Dependency Map)

Link: https://depmap.org/portal/cell_line/ACH-000841
Set type: cell line
Association: gene-cell line associations by sensitivity of cell line to gene knockdown
Measurement: relative cell proliferation

Genes (304):
KRT78 GAD2 MYO3A PKP2 KRT75 E2F8 CELA1 DTX3 KRT74 SOAT2 KRT85 NKX2-1 KRT71 B4GALNT1 OR4P4 COL14A1 KRT73 LRATD2 DEFB134 LIFR DEFB136 SPRYD3 ITGB7 KRT1 AVIL
NEIL2 ALG10 STAT3 KRT6A RPGRIP1 SMAGP POU6F1 CTDSP2 IGFBP6 APBB1 BICD1 KRT84 KRT83 OR7A5 IL6ST TNS2 OR1A1 APBB1IP FSCB LMOD3 OS9 HSD3B2 AP2A2 KRT79 ARL6IP5
KRT86 JAK1 SBNO2 ZNF572 MARCHF3 ZBTB43 DEFA5 DHRS12 KRT6B CELA2B ARHGAP5 BIN2 CNTN3 CSAD CLEC14A MCTS1 NRAS CYP27B1 TSPAN31 AGAP2 PCDHGA4 KRT77 SLC26A7 KRT72 EEF1AKMT3
KNSTRN GFUS FBXO42 OR8B12 KLHL38 FAP ZNF697 ARHGEF25 FAM151B OR2T29 ACOX1 BAZ1A TMSB4X OR2W1 TAFA4 QPCTL SPINT2 OR10H4 CHRM3 KRT82 PZP OR2A25 AMPD1 TRIM21 OR10H1
DVL3 RARG MT1A KCNK13 GOSR1 EOLA2 NTAQ1 MVB12B NYNRIN BACH1 SYT6 GMEB1 GZMB NOVA1 ENPP2 TGM1 OR6C2 STC1 SYAP1 PGP NXPE1 NEFH DNAJC13 IVNS1ABP BRINP3
MTA3 IKZF5 DUS2 FAM86B2 H3-5 GATM OR5AU1 SEPTIN14 PARD3 USP15 CNNM4 FRMD4B ELOVL3 CYP4X1 FARP1 HIPK3 SHOC2 ANXA13 CCDC6 OR4K2 RNF39 GATA4 AKR7A3 PTGFRN DEF8
CFHR3 SLC38A11 DAZAP2 OR5P3 PCDH20 NCF1 RBM47 REEP2 CEP19 PEX13 RASGRP1 OR10K1 CACNA1S DUS4L CMTM5 H2BC1 OR6C70 PEX5 GMEB2 ATP2A3 SLC16A7 ZDHHC11 REC8 INSM2 AICDA
SEPTIN5 CES5A VPS33B WDR91 SORL1 SACK1H PGGHG GALNT6 SKOR1 P4HA2 OR2T5 OR1D5 PSG4 SIX6 GSTA1 MTM1 HSD3B1 SQLE PGC ARL3 TENM4 OTUD7A IL25 PEX6 KRT2
GNB5 CACNA2D2 XIRP1 IZUMO1 HSPA13 COCH ACSM5 RFPL2 SORD DUSP18 OR7D4 SPG21 TYRO3 OR5T2 KRTAP10-3 CADPS EOGT OR2A12 METTL2A ADRA2B ALG10B DTD2 GABRG2 HPS5 ATP23
PITPNM1 FTCD GRM8 GRIN2A LAX1 RABL2A MT1G OR8B3 TNNC2 SNX31 OR4K13 DCLK1 RYR3 MSRB3 AMN RALYL POTEH NMUR2 CPNE2 OR6Y1 FSBP GPAT2 NANOS2 WFDC10A SLC13A3
MIF OR10G2 PLA2G4E NT5C1A ATAD2 KNG1 PRKD2 ZNF813 PCDHB5 PCDHB6 GNG5 PLA2G2E RAG2 OR11A1 SPATA31A7 SEPTIN9 CGNL1 CEP15 KLHDC8A TRPA1 TEKT4 FBXO38 FGF7 GRM6 VPS4A
RAPH1 GOLT1B OR4D2 PTPRE OR4K1 CACNG2 NSRP1 KRT5 CYP4F22 OR7G2 SBSPON KRTAP10-1 CHD6 WNK4 FAM187B ANKRD29 PRODH2 HEATR5B GPRC6A NADK SYT10 ITPRID2 LOXL2 SACK1D AAGAB
KCNIP3 OR10G9 PTDSS1 WFDC12
